Organism: Bos taurus
Source: Gene Ontology annotations
Aspect: biological process
Evidence codes: IBA biological aspect of ancestor; IEA electronic annotation

Genes annotated directly (4):
- IL1RN (interleukin 1 receptor antagonist): involved in, IBA
- OTUD4 (OTU deubiquitinase 4): involved in, IBA; IEA
- SIGIRR (single Ig and TIR domain containing): involved in, IEA
- TAX1BP1 (Tax1 binding protein 1): involved in, IEA

GO term: negative regulation of interleukin-1-mediated signaling pathway
Any process that stops, prevents or reduces the frequency, rate or extent of interleukin-1-mediated signaling pathway.
Identifier: GO:2000660
Synonyms: negative regulation of IL-1-mediated signaling pathway; negative regulation of interleukin-1-mediated signalling pathway
Parent terms: is a negative regulation of cytokine-mediated signaling pathway; is a regulation of interleukin-1-mediated signaling pathway
Regulates: negatively regulates interleukin-1-mediated signaling pathway
